non-syndromic X-linked intellectual disability 63
Homo sapiens, Alliance of Genome Resources disease annotations

A non-syndromic X-linked intellectual disability characterized by moderate to severe nonprogressive intellectual disability in males and moderate intellectual disability to normal intelligence in females that has material basis in heterozygous mutation in the ACSL4 gene on chromosome Xq23.

Identifier: DOID:0112050
Synonyms: ACSL4-RELATED CONDITION; ACSL4-related intellectual disability; INTELLECTUAL DISABILITY, X-LINKED 63; MRX63; MRX68; XLID63
Parent terms: is a non-syndromic X-linked intellectual disability; is a X-linked dominant disease
Evidence codes: IAGP association of genotype and phenotype; IEA electronic annotation

Associated genes (2):
- ACSL3 (acyl-CoA synthetase long chain family member 3): implicated via orthology, IEA based on Acsl (Dme)
- ACSL4 (acyl-CoA synthetase long chain family member 4): implicated via orthology, IEA based on Acsl (Dme) | implicated, IAGP
